protein-transporting ATPase activity
Aspergillus nidulans FGSC A4, Gene Ontology annotations

Primary active carrier-mediated transport of a protein across a membrane, driven by the hydrolysis of the diphosphate bond of inorganic pyrophosphate, ATP, or another nucleoside triphosphate. The transport protein may or may not be transiently phosphorylated, but the substrate is not phosphorylated.

Identifier: GO:0015450
Synonyms: protein translocase activity
Parent terms: is a transmembrane protein transporter activity; is a ATPase-coupled transmembrane transporter activity
Aspect: molecular function
Evidence codes: IEA electronic annotation

Genes annotated directly (1):
- tom70 (putative mitochondrial outer membrane translocase receptor (TOM70)): enables, IEA
